Set: removal of superoxide radicals (GO:0019430)
Species: Caenorhabditis elegans
Database: WormEnrichr library Coexpression Predicted GO Biological Process 2018
Set type: genes predicted for the term from their co-expression with genes already linked to it

Genes (188):
aat-5, abhd-5.1, abts-4, acl-12, adss-1, aex-6, ant-1.2, asg-2, C01A2.4, C01C4.3, C07H6.2, C14B9.10, C18B2.4, C25G4.2, C30B5.2, C37C3.12, C38C3.4, cal-1, cal-2, cal-4, cal-8, cat-4, ccch-1, cdr-2, cdr-3,
cex-1, cex-2, clc-1, clp-4, cnc-11, cox-6A, cpx-1, cri-2, ctl-3, cuc-1, cyc-2.1, cyn-3, cyp-33C7, cyp-34A9, D2030.2, dhfr-1, djr-1.2, dlc-2, dlc-3, dph-3, E02A10.3, ets-9, F13D11.3, F26A3.4, F36F2.1,
F42F12.4, F43C9.2, F53A9.8, F54B8.4, F55C10.5, F59A7.2, fat-5, fat-6, flp-11, flp-18, flp-20, flp-21, flp-22, flp-7, ftn-1, got-2.2, gpa-14, gpa-7, gpd-3, gst-1, gstk-2, hen-1, hint-3, hizr-1, hlh-11,
ins-17, ins-18, ins-7, iscu-1, jun-1, K03A1.4, K09E9.4, kcnl-2, kgb-2, lea-1, lgg-3, lite-1, lsm-6, lsm-7, M03C11.1, mai-2, mboa-2, mev-1, mlc-2, mod-5, mrpl-55, msi-1, mtl-1, mxl-2, nas-5,
ncs-1, ndab-1, ndub-3, nduf-6, ndx-4, nex-1, nlp-1, nlp-40, nlp-7, nobh-1, oaz-1, pas-6, pbs-4, pfn-2, pgk-1, prdx-2, prk-1, psd-1, pvf-1, pxl-1, R02F2.8, R07E3.4, R07E4.3, R12E2.13, rab-19,
rab-39, rab-6.1, ran-4, rgef-1, rhi-1, romo-1, rpl-22, rpl-34, rps-19, rsl-24D1, scrm-1, scrm-4, sdhd-1, sek-4, serp-1.2, sftb-6, skr-3, slc-36.5, snb-1, snf-3, snt-3, snt-6, sod-3, sod-5, spp-1,
spp-3, spp-5, sro-1, sulp-4, swt-1, swt-6, syx-2, szy-2, T13F2.2, T27E9.2, tag-243, tat-4, timm-23, tin-13, tin-9.1, tli-1, tni-4, tomm-20, tpi-1, tppp-1, ttm-2, twk-23, twk-7, ubc-8, ubl-5,
unc-108, upb-1, upp-1, vamp-8, vha-1, W04C9.2, Y43C5A.3, Y4C6B.2, Y51B9A.9, Y54G2A.18, Y57E12AL.6, Y62E10A.13, ZK550.6
